Organism: Homo sapiens
Source: miRecords validated targets

Validated targets (1):
- LAMB3 (laminin subunit beta 3): PMID 18952845

microRNA: P-27‚Äì5p
